Gene set: ACSL1
Species: Homo sapiens
Database: Harmonizome dataset Pathway Commons Protein-Protein Interactions
Description: acyl-CoA synthetase long-chain family member 1. The protein encoded by this gene is an isozyme of the long-chain fatty-acid-coenzyme A ligase family. Although differing in substrate specificity, subcellular localization, and tissue distribution, all isozymes of this family convert free long-chain fatty acids into fatty acyl-CoA esters, and thereby play a key role in lipid biosynthesis and fatty acid degradation. Several transcript variants encoding different isoforms have been found for this gene. [provided by RefSeq, Nov 2013] (NCBI Entrez Gene Database, 2180)
Link: http://www.ncbi.nlm.nih.gov/gene/2180
Set type: interacting protein
Association: protein-protein associations from low-throughput or high-throughput protein-protein interaction data
Measurement: association by data aggregation

Genes (226):
ACSL3 ACSL4 AFG3L2 AGPS AIFM1 AKAP8L ALDH3A2 APMAP ARFGEF1 ARFGEF2 ARL8B ATAD3A ATAD3B ATP1A1 ATP1B3 ATP2A2 ATP2B4 ATP4A ATP5F1A ATP5F1B ATP5F1C ATP5PB ATP5PO ATR AUP1
B3GNT1 BCAP31 CAD CANX CAPRIN1 CCNC CDK19 CERS1 CIP2A CLCC1 CLPB CLPTM1 CLPX COMT COPA COPB1 COPB2 CSTF1 CYB5R3 CYP51A1 DDB1 DDOST DDX20 DHCR7 DHRS7
DHRS7B DNAJA1 DNAJA2 DNAJB12 DPM1 DYNC1H1 DYNC1I2 DYNC1LI1 DYNC1LI2 ECT2 EMD EPHX1 ESYT1 ESYT2 FAF2 FANCD2 FAR1 FDFT1 GCN1 GDPD1 GLUD1 GNPAT GOLGA2 GPAT4 HACD3
HADHA HAX1 HEATR1 HECTD1 HLA-C HM13 HSD17B12 HSPA1B HSPA8 HSPD1 HUWE1 IPO7 IPO8 KLHDC2 KPNA2 LETM1 LMAN2 LMBR1 LPCAT1 LRPPRC LRRC59 MDN1 MED12 MED13 MED13L
MED14 MED15 MED16 MED17 MED20 MED23 MED24 MED25 MED26 MED27 MED29 MED4 MED8 MED9 MOGS MON2 MTDH MTX1 NCLN NDUFS2 NDUFS3 NIPSNAP1 NLRX1 NOMO1 NOP58
NR3C2 NSDHL NUP205 NUP210 NUP93 OSBPL8 PGAM5 PGRMC1 PGRMC2 PHGDH PIKFYVE POLR2A POLR2B PPP6C PPT1 PRKAR2A PRKDC PRKN PSMC6 PTGES2 PTOV1 PTPN1 PYCR2 RAB11A RAB14
RAB2A RAB4A RAB5B RAB5C RAB6A RAB7A RAB8A RAD23B RAI14 RDH11 RDH13 RFC3 RPL14 RPL3 RPN1 RTN4 RUVBL1 SACM1L SCAMP3 SCCPDH SCFD1 SCO2 SEC22B SEC61A1 SLC25A3
SLC25A5 SLC3A2 SLC7A5 SMC1A SMC3 SPAG5 SPTLC1 SPTLC2 SRP68 SRP72 SRPRB STT3A STT3B SUCLA2 SUMO2 TBC1D15 TBCD TFRC TIMM50 TM9SF4 TMED9 TMEM161A TMX1 TNPO1 TOMM70
TOR1AIP1 TRAFD1 TRAP1 TRIM28 TRIP13 TTI1 TUBA1B TUBA1C TUBB4B TUFM UBC UBD UBE3C UNC45A VAC14 VAT1 VCP WRNIP1 XPO1 XPO5 YME1L1 YWHAB YWHAE YWHAG YWHAQ
YWHAZ
